# positive regulation of translation initiation in response to endoplasmic reticulum stress (GO:0036494)

Organism: Mus musculus
Source: miEAA, GO Annotations indirect mature

microRNAs (1):
mmu-miR-30e-5p
